Organism: Homo sapiens
Source: BloodGen3 blood transcription modules
Method: co-expression across 16 blood transcriptome conditions

Genes (41):
- ADAM15 (ADAM metallopeptidase domain 15)
- ATP6V0A1 (ATPase H+ transporting V0 subunit a1)
- BID (BH3 interacting domain death agonist)
- BRAT1 (BRCA1 associated ATM activator 1)
- BST2 (bone marrow stromal cell antigen 2)
- CAPNS1 (calpain small subunit 1)
- CCNL1 (cyclin L1)
- CD300LF (CD300 molecule like family member f)
- CELF2 (CUGBP Elav-like family member 2)
- CEP63 (centrosomal protein 63)
- CHST7 (carbohydrate sulfotransferase 7)
- CLK1 (CDC like kinase 1)
- CNOT8 (CCR4-NOT transcription complex subunit 8)
- CNPY3 (canopy FGF signaling regulator 3)
- GALK1 (galactokinase 1)
- GLA (galactosidase alpha)
- GNA13 (G protein subunit alpha 13)
- LCOR (ligand dependent nuclear receptor corepressor)
- LOC643319
- LOC653506
- LPCAT1 (lysophosphatidylcholine acyltransferase 1)
- MED16 (mediator complex subunit 16)
- MGST2 (microsomal glutathione S-transferase 2)
- MOB3C (MOB kinase activator 3C)
- NAPRT (nicotinate phosphoribosyltransferase)
- NPEPL1 (aminopeptidase like 1)
- PATL1 (PAT1 homolog 1, processing body mRNA decay factor)
- PBX2 (PBX homeobox 2)
- PGK1 (phosphoglycerate kinase 1)
- PSMB8 (proteasome 20S subunit beta 8)
- RAMAC (RNA guanine-7 methyltransferase activating subunit)
- RTN4 (reticulon 4)
- SAFB (scaffold attachment factor B)
- SF3B6 (splicing factor 3b subunit 6)
- SLC27A3 (solute carrier family 27 member 3)
- SPINT2 (serine peptidase inhibitor, Kunitz type 2)
- TAP2 (transporter 2, ATP binding cassette subfamily B member)
- TIA1 (TIA1 cytotoxic granule associated RNA binding protein)
- TPM3 (tropomyosin 3)
- TRPC4AP (transient receptor potential cation channel subfamily C member 4 associated protein)
- WARS1 (tryptophanyl-tRNA synthetase 1)

Module: M15.20
Module aggregate: A32
